# PMC7614775-EMS178742-supplement-Proteomics Table 1.pdf-125-RAF1 RAF1

Organism: Homo sapiens
Source: Enrichr library Rummagene kinases
Set type: gene sets mined from supplementary tables of open-access papers
Resource: https://rummagene.com/

Genes (56):
SPATS2, SEC24A, LIMA1, SSRP1, FLII, ZW10, STAT3, COPA, ADAR, OAS2, DCTN1, EIF4A2, HPF1, GNAI2, RNH1, GTF3C1, CEP131, BMS1, UBE2O, SEC24B, HSD17B11, PYROXD1, NANS, MX1, NTAN1,
EIF4G3, ESYT1, MAP2K6, LIMK1, THNSL1, MICAL1, TBC1D1, RPS8, EIF3B, RIPOR2, ZCCHC8, CIAO2A, FGD3, NDUFA7, PPCDC, VPS35L, HADHA, DDX23, PRKCD, XPNPEP1, MX2, CAP1, HARS2, MAP2K3, LRP1,
VPS13C, POLR1A, HSP90AB1, HSP90AB3P, EXOSC8, MTMR12

Study: PMC7614775
